skeletal myofibril assembly
Homo sapiens, Harmonizome dataset GO Biological Process Annotations 2025

The process whose specific outcome is the progression of the skeletal myofibril over time, from its formation to the mature structure. A skeletal myofibril is a myofibril specific to skeletal muscle cells. (Gene Ontology, GO_0014866)

Link: http://amigo.geneontology.org/amigo/term/GO:0014866
Set type: biological process
Association: gene-biological process associations from curated gene annotations
Measurement: association by literature curation

Genes (8):
TTR TCAP ACTA1 LMOD3 PROX1 MYH11 CFLAR ACTC1
